Organism: Sus scrofa
Source: Gene Ontology annotations
Aspect: molecular function
Evidence codes: IEA electronic annotation

Genes annotated directly (2):
- SULT2B1: enables, IEA
- SULT1E1: enables, IEA

GO term: steroid sulfotransferase activity
Catalysis of the reaction: 3'-phosphoadenosine 5'-phosphosulfate + a phenolic steroid = adenosine 3',5'-bisphosphate + steroid O-sulfate.
Identifier: GO:0050294
Synonyms: steroid sulphotransferase activity
Parent terms: is a sulfotransferase activity
